Organism: Homo sapiens
Source: Enrichr library Jensen DISEASES
Set type: genes associated with a disease
Resource: http://diseases.jensenlab.org/

Genes (88):
- AARS1 (alanyl-tRNA synthetase 1)
- ABHD12 (abhydrolase domain containing 12, lysophospholipase)
- AIFM1 (apoptosis inducing factor mitochondria associated 1)
- AP1S1 (adaptor related protein complex 1 subunit sigma 1)
- APOA1 (apolipoprotein A1)
- ATL1 (atlastin GTPase 1)
- ATL3 (atlastin GTPase 3)
- CCT5 (chaperonin containing TCP1 subunit 5)
- COX6A1 (cytochrome c oxidase subunit 6A1)
- DCAF8 (DDB1 and CUL4 associated factor 8)
- DGUOK (deoxyguanosine kinase)
- DHTKD1 (dehydrogenase E1 and transketolase domain containing 1)
- DIAPH3 (diaphanous related formin 3)
- DMXL2 (Dmx like 2)
- DNAJC3 (DnaJ heat shock protein family (Hsp40) member C3)
- DNM2 (dynamin 2)
- DNMT1 (DNA methyltransferase 1)
- DYNC1H1 (dynein cytoplasmic 1 heavy chain 1)
- EGR2 (early growth response 2)
- ELP1 (elongator acetyltransferase complex subunit 1)
- FBLN5 (fibulin 5)
- FGD4 (FYVE, RhoGEF and PH domain containing 4)
- FIG4 (FIG4 phosphoinositide 5-phosphatase)
- GAN (gigaxonin)
- GARS1 (glycyl-tRNA synthetase 1)
- GBE1 (1,4-alpha-glucan branching enzyme 1)
- GDAP1 (ganglioside induced differentiation associated protein 1)
- GJB1 (gap junction protein beta 1)
- GNB4 (G protein subunit beta 4)
- HARS1 (histidyl-tRNA synthetase 1)
- HINT1 (histidine triad nucleotide binding protein 1)
- HK1 (hexokinase 1)
- HSPB1 (heat shock protein family B (small) member 1)
- HSPB8 (heat shock protein family B (small) member 8)
- IARS2 (isoleucyl-tRNA synthetase 2, mitochondrial)
- IGHMBP2 (immunoglobulin mu DNA binding protein 2)
- INF2 (inverted formin 2)
- KARS1 (lysyl-tRNA synthetase 1)
- KIF1A (kinesin family member 1A)
- KIF1B (kinesin family member 1B)
- KLC2 (kinesin light chain 2)
- LITAF (lipopolysaccharide induced TNF factor)
- LMNA (lamin A/C)
- LRSAM1 (leucine rich repeat and sterile alpha motif containing 1)
- MARS1 (methionyl-tRNA synthetase 1)
- MED25 (mediator complex subunit 25)
- MFN2 (mitofusin 2)
- MORC2 (MORC family CW-type zinc finger 2)
- MPV17 (mitochondrial inner membrane protein MPV17)
- MPZ (myelin protein zero)
- MTMR2 (myotubularin related protein 2)
- MYH14 (myosin heavy chain 14)
- NAGLU (N-acetyl-alpha-glucosaminidase)
- NDRG1 (N-myc downstream regulated 1)
- NEFH (neurofilament heavy chain)
- NGF (nerve growth factor)
- OTOF (otoferlin)
- PDK3 (pyruvate dehydrogenase kinase 3)
- PLEKHG5 (pleckstrin homology and RhoGEF domain containing G5)
- PMP22 (peripheral myelin protein 22)
- POLG (DNA polymerase gamma, catalytic subunit)
- PRDM12 (PR/SET domain 12)
- PRICKLE2 (prickle planar cell polarity protein 2)
- PRPS1 (phosphoribosyl pyrophosphate synthetase 1)
- PRX (periaxin)
- RAB7A (RAB7A, member RAS oncogene family)
- RETREG1 (reticulophagy regulator 1)
- RRM2B (ribonucleotide reductase regulatory TP53 inducible subunit M2B)
- SBF1 (SET binding factor 1)
- SBF2 (SET binding factor 2)
- SCN11A (sodium voltage-gated channel alpha subunit 11)
- SH3TC2 (SH3 domain and tetratricopeptide repeats 2)
- SLC12A6 (solute carrier family 12 member 6)
- SLC25A19 (solute carrier family 25 member 19)
- SLC25A46 (solute carrier family 25 member 46)
- SNAP29 (synaptosome associated protein 29)
- SPG11 (SPG11 vesicle trafficking associated, spatacsin)
- SPTLC1 (serine palmitoyltransferase long chain base subunit 1)
- SPTLC2 (serine palmitoyltransferase long chain base subunit 2)
- SURF1 (SURF1 cytochrome c oxidase assembly factor)
- TFG (trafficking from ER to golgi regulator)
- TRIM2 (tripartite motif containing 2)
- TRPV4 (transient receptor potential cation channel subfamily V member 4)
- TTR (transthyretin)
- TWNK (twinkle mtDNA helicase)
- VCP (valosin containing protein)
- WNK1 (WNK lysine deficient protein kinase 1)
- YARS1 (tyrosyl-tRNA synthetase 1)

Gene list: Neuropathy
